Organism: Mus musculus
Source: miEAA, GO Annotations indirect mature

microRNAs (94):
mmu-miR-669a-3p, mmu-miR-362-5p, mmu-miR-3059-5p, mmu-miR-410-3p, mmu-miR-142a-5p, mmu-miR-1199-5p, mmu-miR-466m-3p, mmu-miR-466f-3p, mmu-miR-384-5p, mmu-miR-466e-5p, mmu-miR-122-5p, mmu-miR-511-3p, mmu-miR-297b-3p, mmu-miR-344d-3p, mmu-miR-30d-5p, mmu-miR-146a-5p, mmu-miR-466i-5p, mmu-miR-29a-3p, mmu-miR-301b-3p, mmu-miR-148a-3p, mmu-miR-294-3p, mmu-miR-669c-3p, mmu-let-7b-5p, mmu-miR-30a-5p, mmu-miR-3090-5p,
mmu-miR-182-5p, mmu-miR-495-3p, mmu-miR-669f-3p, mmu-miR-466n-3p, mmu-miR-669o-3p, mmu-miR-295-3p, mmu-miR-24-3p, mmu-miR-1192, mmu-miR-297a-5p, mmu-miR-344e-3p, mmu-miR-105, mmu-miR-494-3p, mmu-miR-15a-5p, mmu-miR-302b-3p, mmu-miR-297b-5p, mmu-miR-98-5p, mmu-miR-29b-3p, mmu-miR-1912-3p, mmu-miR-466d-3p, mmu-miR-1187, mmu-miR-539-5p, mmu-miR-449a-5p, mmu-miR-466i-3p, mmu-miR-133a-3p, mmu-miR-205-5p,
mmu-miR-30e-5p, mmu-miR-344-3p, mmu-miR-340-5p, mmu-miR-210-3p, mmu-miR-302d-3p, mmu-miR-362-3p, mmu-miR-451a, mmu-miR-758-3p, mmu-miR-329-3p, mmu-miR-466o-3p, mmu-miR-541-5p, mmu-miR-346-3p, mmu-miR-1a-3p, mmu-miR-466q, mmu-miR-17-5p, mmu-miR-30c-5p, mmu-miR-669m-3p, mmu-miR-466a-3p, mmu-let-7c-5p, mmu-miR-467g, mmu-miR-466a-5p, mmu-miR-34b-5p, mmu-miR-18a-5p, mmu-miR-466p-5p, mmu-miR-30b-5p,
mmu-miR-425-5p, mmu-miR-3065-5p, mmu-miR-466k, mmu-miR-126a-5p, mmu-miR-466e-3p, mmu-miR-669a-3-3p, mmu-miR-9-5p, mmu-miR-467f, mmu-miR-291a-3p, mmu-miR-302a-3p, mmu-miR-324-3p, mmu-miR-466l-5p, mmu-miR-709, mmu-miR-466d-5p, mmu-miR-19b-3p, mmu-miR-706, mmu-miR-297c-5p, mmu-miR-1198-5p, mmu-miR-155-5p

microRNA set: myotube differentiation (GO:0014902)
